# 1-(5-phosphoribosyl)-5-[(5-phosphoribosylamino)methylideneamino]imidazole-4-carboxamide isomerase activity

Organism: Arabidopsis thaliana
Source: Gene Ontology annotations
Aspect: molecular function
Evidence codes: IBA biological aspect of ancestor; IDA direct assay; IEA electronic annotation

Catalysis of the reaction: 1-(5-phosphoribosyl)-5-[(5-phosphoribosylamino)methylideneamino]imidazole-4-carboxamide = 5-[(5-phospho-1-deoxy-D-ribulos-1-ylimino)methylamino]-1-(5-phospho-D-ribosyl)imidazole-4-carboxamide.

Genes annotated directly (1):
- APG10 (Aldolase-type TIM barrel family protein): enables, IDA PMID:9747713; IEA; IBA

Identifier: GO:0003949
Parent terms: is a intramolecular oxidoreductase activity, interconverting aldoses and ketoses
